growth factor receptor binding (GO:0070851)
Danio rerio, FishEnrichr library GO Molecular Function 2018

Set type: genes annotated to a Gene Ontology molecular function

Genes (28):
- areg (amphiregulin)
- btc (betacellulin, epidermal growth factor family member)
- csf3a (colony stimulating factor 3 (granulocyte) a)
- csf3b (colony stimulating factor 3 (granulocyte) b)
- epgn (epithelial mitogen homolog (mouse))
- erbb4a (erb-b2 receptor tyrosine kinase 4a)
- erbb4b (erb-b2 receptor tyrosine kinase 4b)
- esm1 (endothelial cell specific molecule 1)
- fgf1a (fibroblast growth factor 1a)
- fgf3 (fibroblast growth factor 3)
- hbegfa (heparin binding EGF like growth factor a)
- hbegfb (heparin binding EGF like growth factor b)
- il6st (interleukin 6 cytokine family signal transduce)
- kl (klotho)
- lingo1a (leucine rich repeat and Ig domain containing 1a)
- lingo1b (leucine rich repeat and Ig domain containing 1b)
- lingo4a (leucine rich repeat and Ig domain containing 4a)
- lingo4b (leucine rich repeat and Ig domain containing 4b)
- pdgfaa (platelet-derived growth factor alpha polypeptide a)
- pdgfab (platelet-derived growth factor alpha polypeptide b)
- pdgfba (platelet derived growth factor subunit Ba)
- pdgfbb (platelet derived growth factor subunit Bb)
- pdgfc (platelet derived growth factor c)
- pdgfd (platelet derived growth factor d)
- si:ch211-170a17.1 (si:ch211-170a17.1)
- src (SRC proto-oncogene, non-receptor tyrosine kinase)
- tgfa (transforming growth factor, alpha)
- vegfc (vascular endothelial growth factor c)
